Organism: Saccharomyces cerevisiae S288C
Source: Alliance of Genome Resources disease annotations
Evidence codes: IEA electronic annotation

Associated genes (1):
- CCH1 (calcium channel protein CCH1): implicated via orthology, IEA based on SCN5A (Hsa)

Disease: Brugada syndrome 1
A Brugada syndrome that has material basis in heterozygous mutation in the SCN5A gene on chromosome 3p22.
Identifier: DOID:0110218
Synonyms: BRGDA1; right bundle branch block, St segment elevation, and sudden death syndrome
Parent terms: is a Brugada syndrome; is a autosomal dominant disease
